# chloroplast

Organism: Homo sapiens
Source: Harmonizome dataset COMPARTMENTS Text-mining Protein Localization Evidence Scores
Set type: cellular component
Association: protein-cellular component associations from automated text-mining of biomedical literature
Measurement: association by text-mining

A chlorophyll-containing plastid with thylakoids organized into grana and frets, or stroma thylakoids, and embedded in a stroma. (Gene Ontology, GO_0009507)

Genes (402):
MATK, FBP1, TXN, DECR1, RPS16, MGAM, GLUL, YME1L1, PCK2, PCK1, GAPDH, SPX, MDH1, DNAH8, MDH2, SOD2, CYP26A1, CLPP, HSPD1, CAT, RPL32, ATP5F1E, NDUFAB1, GSR, BFSP2,
PAPSS1, FBP2, IARS1, RPS14, GPR152, ATP5PO, RPL36, SAMM50, GLDC, PNPT1, FDXR, GAPDHS, SAMHD1, HAO1, HAO2, RPS8, TKT, FES, RPS18P12, ARHGEF1, RPS2, ATP1B3, GUSB, G6PD, RPS18,
PRDX5, RPL22, RNASEH2A, RPL14, CLEC3A, ME1, CLEC2B, HSPA4, CLEC10A, IFNA17, PGK1, RPS12, UQCRFS1, CTPS1, RPS19, ACACB, SLC25A1, PYGB, PYGL, RPIA, PYGM, KLHL27, ME2, MPG, PGP,
RPS11, LOX, SRSF10, FECH, GGPS1, RPS15, RPS3, CSNK1G3, RPL12, SRP54, GPI, EARS2, ACACA, TPI1, HSP90AA1, VARS1, HMBS, HK1, CLPB, ME3, PPOX, DDX21, NADK, IDH2, NETO2,
PFKM, RPE, CYP1A2, PPA1, NOC2L, COG8, EFS, ATP11A, NFU1, MTERF1, MSRA, EEF1A1, LAP3, GLRX, MSRB2, PKLR, GLYCTK, ADAT3, GZMK, PKM, UGP2, RPL21, ALAD, LARS1, HSPB8,
NDUFA1, DNPH1, POGK, FKBP2, ACSS2, PMVK, SP6, ATP5PF, ALB, CDSN, TGM1, MTFMT, ATP12A, AGA, ATP4A, CLPS, LRBA, ALDOC, SPEG, CNOT8, ADH1A, HPD, GSX1, PPP1R8, ALDOB,
TIMM22, NAGK, AIP, GPR151, ALLC, NTSR1, PGM2, YJU2B, CA5A, RPS7, ARPP21, CA8, CA1, FDX1, CA7, ALDOA, AANAT, ADAT2, CCR10, CA2, SPMAP2, SNRK, CSRNP2, MSX2, NME3,
COX18, CA5B, BCKDHA, NUS1, KIR2DL3, NME4, HSPE1, TWIST1, SHMT1, ALDH3B2, DET1, GMPPB, TOB1, CA14, CALM1, RPL23, KIR2DL1, CACNB4, VKORC1, UROD, SHMT2, CA6, AHCYL2, AARS1, PPBPP1,
DHFR, CALM3, CALM2, FSD1, PYCR1, TALDO1, PIGN, IDH1, DIMT1, HTRA1, NME2, ADK, BTF3, AHCYL1, HPGDS, CA13, CSRNP1, FEN1, UNC5CL, MRPS9, ACP4, CA12, GSX2, RPL5, EMG1,
RPL6, MVD, FTH1, IFNA5, FSD2, OR10A4, TOP1, PRIM1, MVK, CA3, CARS1, ATP5IF1, OTC, PNLIP, CCL1, SERPINA4, PNPO, NPDC1, ABHD14A, CSN1S1, FTL, FDPS, PFKL, AKR7A3, PRODH,
SFTPA1, RPL7, OLAH, TBX22, FIS1, PGD, ADH4, SLC25A16, CSNK2A1, RNASE1, REXO1L1P, UNK, OR1L6, TSPO, CDIP1, CBS, COX6CP4, ANGPTL6, DOCK11, ADH1B, RPL35, FLAD1, MTR, AP1AR, ACAA2,
BRI3, PSPH, CA9, TAB1, HACL2, ALDH3B1, RNH1, GOT1, GOT1L1, SCARA3, GOT2, GSS, RFK, CRYZ, ELAC2, MSH2, FUS, ACKR1, LSM4, WNT10A, HPSE2, ASCC3, HES4, STIP1, GZMM,
GPX5, CPN1, FN3KRP, GPX4, ISYNA1, KLK15, PKN3, NEO1, PGAM2, SNRNP40, IQUB, ABHD16A, GALK1, SERPINB6, PIF1, SRM, PDP1, SLC25A42, RPS20, GFER, FASN, DHRS2, RPL27, PSG1, EEF2,
SCX, FGD1, STAB2, RCSD1, ALDH18A1, UMPS, GANAB, ERAS, BPGM, TP53INP1, PGAM1, POLE2, POLR2C, GPX1, LPO, PTX4, GGT2P, SCD, POLI, PLCE1, FLNA, KDELR1, EXTL3, PGC, SNORA29,
GATC, RPL3, RBBP9, SLURP1, USP9X, ACO2, TSFM, CSN2, RPL8, SHKBP1, CA4, NNT, DIS3L2, PRRC2A, MACF1, ORM2, METAP1, TGFBI, GPR139, NMT1, AHCY, POLR1C, ALPP, ACP3, HSPA14,
PITRM1, GSTA3, TECR, GSTA2, GSTA4, SELENOS, RHBDL1, GSTA1, CAMTA1, QTRT1, OXSM, LPCAT3, QARS, SLBP, CTU1, SRI, GGT1, PGAP3, PGM3, STT3A, CINP, ALPG, ALPL, NDUFA5, CD2,
COX6B2, LST1
